Organism: Gallus gallus
Source: Gene Ontology annotations
Aspect: biological process
Evidence codes: IEA electronic annotation

Genes annotated directly (1):
- BCO2 (beta-carotene oxygenase 2): involved in, IEA

Further genes annotated to more specific terms (2):
- RPE65 (RPE65, retinoid isomerohydrolase)
- BCO1 (beta-carotene oxygenase 1)

GO term: carotenoid metabolic process
The chemical reactions and pathways involving carotenoids, tetraterpenoid compounds in which two units of 4 isoprenoid residues joined head-to-tail are themselves joined tail-to-tail.
Identifier: GO:0016116
Synonyms: carotenoid metabolism
Parent terms: is a terpenoid metabolic process
Child terms with annotated genes: carotenoid biosynthetic process (1); carotenoid catabolic process (1); xanthophyll metabolic process (2); beta-carotene metabolic process (1)
